microRNA set: positive regulation of protein phosphorylation (GO:0001934)
Species: Rattus norvegicus
Database: miEAA, GO Annotations indirect mature

microRNAs (46):
rno-let-7a-5p, rno-let-7d-5p, rno-miR-1-3p, rno-miR-101a-3p, rno-miR-124-3p, rno-miR-125a-5p, rno-miR-125b-5p, rno-miR-132-3p, rno-miR-133a-3p, rno-miR-133a-5p, rno-miR-133b-3p, rno-miR-138-5p, rno-miR-140-5p, rno-miR-141-3p, rno-miR-150-5p, rno-miR-151-5p, rno-miR-16-5p, rno-miR-195-5p, rno-miR-200a-3p, rno-miR-203a-3p, rno-miR-208a-3p, rno-miR-21-5p, rno-miR-212-3p, rno-miR-214-3p, rno-miR-26b-5p,
rno-miR-290, rno-miR-29a-3p, rno-miR-29b-3p, rno-miR-30c-5p, rno-miR-320-3p, rno-miR-322-5p, rno-miR-331-3p, rno-miR-335, rno-miR-338-3p, rno-miR-34a-3p, rno-miR-34a-5p, rno-miR-378a-3p, rno-miR-378a-5p, rno-miR-494-3p, rno-miR-543-5p, rno-miR-664-3p, rno-miR-672-5p, rno-miR-93-5p, rno-miR-98-5p, rno-miR-99a-5p, rno-miR-9a-5p
